Transcription factor: ZNF205 (zinc finger protein 205)
Species: Homo sapiens
Database: ChEA3 tissue library, cervix
Content: genes co-expressed with the factor in samples of this tissue

Co-expressed genes (300):
GFER, MTLN, RNF166, DEXI, PPP1R9B, TEN1, MMP24OS, ZNF593, ARL6IP4, ZNF174, BCL7C, JMJD8, HSD11B2, TGFBR3L, VXN, POLDIP2, THAP3, PLA2G15, MALRD1, SPNS1, UHRF2P1, AC243587.1, HMGN2P5, LMNTD2, NPIPP1,
CCDC192, TEX14BP, ZNF710, KCTD1, CFAP410, AK1, YPEL3, SULT1A2, CTD-2575K13.6, RAB3A, NUDT14, OVCA2, MAZ, BMS1P17, HOXA6, NAA60, ATP2C2, BAHD1, E2F4, LMAN1L, NOP53, RAB1B, CDK3, FGD5, LIAT1,
OR8T1P, HOXD3, CHRM1, MYL6B, UPK1A, SLC12A5, ZP3RP, RPL13AP25, ANTXRL, PRPF31, GAL3ST2, GALNT11, PAX9, NUDT7, NRG2, SVIL2P, TUBA8, ZNF550, NRN1L, ALKBH6, VIPR2, RIOX1, TEKT4, BMP8A, CPLX3,
BMP4, ZBTB46, TSSK2, TMEM139, RP4-777O23.3, RAB40B, ZNF57, RPL13, C16orf46, ADAM21, FAM153A, C1QTNF3-AMACR, GCOM1, ORAI3, ST7, RUNDC3A, KCNE2, ESRRAP2, HOXB13, CTD-2574D22.6, CTD-2331H12.8, RP11-195F19.5, GRAMD1A, STUB1, TRIOBP,
ABHD16A, RP1-302G2.5, SMPDL3B, CD177, SPDYE12, CSPG4P13, SLC22A31, LA16C-60H5.7, RBAK-RBAKDN, ISL1, ZBTB45, RP11-322E11.6, RP11-551L14.8, KRT8P47, SLC39A12, SLC25A1P5, PLP1, KRTAP5-2, RP11-343C2.9, AP000347.4, PRPH, NOL12, GPS2, GBGT1, MBLAC1,
TBC1D14, RPTN, CYP4F12, RP11-23J9.6, KCNK4, RP3-465N24.5, FOXD3, CDIPTOSP, INPP5A, XXBAC-BPG181B23.6, ATE1OSP, C1QTNF9B, RP11-274B21.12, PARP16, TMEM191A, CNIH3, BEND3P3, AC093724.2, PTCHD3P1, VPS51, BTNL10P, DRC11L, MRPS2, ALX3, RP11-10K17.3,
SLC7A4, RP11-795F19.5, AC027682.1, SKOR1, RP11-123K3.4, GPR146, CYP4F35P, TMEM102, HLA-H, SMIM10L2B, KDM8, HMGB3P20, TMEM61, ENPP7P7, RP11-309L24.4, HOXB7, RP11-6B6.3, RAB40AL, KCTD14, RP11-193F5.4, CLEC3B, PINK1, LGI4, RP13-33H18.1, RP11-763B22.3,
MATN1, RP11-81A22.5, CD99P1, AGAP12P, ANKFN1, ADIRF, AP002884.2, FADD, RP11-456N14.6, SIGLEC22P, SERGEF, RP11-464D20.2, CBR3, ZSWIM9, RPL23AP51, LA16C-306E5.2, CROCCP2, ACSM3, SCGB2A2, CFAP20, KRT8P46, SLC25A18, RP11-392E22.5, PYY2, IFITM4P,
KIAA0040, MUC3A, FAM86FP, RP11-343C2.7, CFAP99, CD101, ANKRD20A18P, PPIEL, CH17-478G19.2, BEND7, RP11-141C7.5, CLSTN2, NBEAP3, RP11-986G18.3, ITLN2, CALCB, RPL23AP87, PLAC9, RP11-96C23.11, SORBS3, LINC03124, AC025263.3, FAM90A2P, RP11-17M15.2, NUPR2,
AC213203.1, C14orf180, ERICH6, RP13-608F4.5, RP11-307N16.6, FAM86B2, AC010646.3, TMEM191B, RP11-506K19.1, RP11-403P17.5, C6orf47, PRICKLE2, FAM86KP, RP11-143N13.4, RITA1, RIPOR1, RP11-132M7.2, CH17-385C13.2, RASA4DP, RP11-179A10.3, IGHE, RP11-402G3.3, CELF6, RFPL1, MRPS31P5,
OR5AH1P, ABCB1, PRR13P1, RP11-141C7.2, STAB2, OR10G2, RP11-351O2.2, PDPK2P, NPY2R, TSSK1B, MYBPC1, MIPEPP3, RP11-690I21.3, AC007237.2, LRCOL1, TTC36, AC144568.4, NT5C1B, THBS4, SNX18P26, LILRP2, KRTDAP, FOXS1, DUXAP8, KIZ,
CTC-459F4.6, CTD-2207L17.1, FSTL5, NDUFV2P1, UBE2Q2P16, MTTP, RP11-294C11.9, SIGLEC16, SIGLEC6, PGBD4P3, PFN1P6, RP11-402G3.5, VN1R34P, OR51C1, RP11-104G3.2, RP11-1036E20.7, CYP4F24P, HSD3B1, AC005779.2, ZNF761, PFN1P3, PPP1R2P6, ACR, ACSM4, CEACAM20
